# Medial amygdalar nucleus

Organism: Mus musculus
Source: Enrichr library Allen Brain Atlas
Set type: genes expressed above or below the brain average in a brain structure
Resource: http://www.brain-map.org/

Up-regulated or higher (301):
Chl1, Ube2t, Ilkap, Stat5b, Runx1t1, Aldh1l2, Vldlr, Slc52a2, Pik3c2a, Xpo7, Kcnk13, Arhgef16, Ccl24, Slc22a12, Vil1, Coq8b, Slpi, Tmlhe, Tsga10ip, Eps8l1, Plekha1, Wfikkn2, Pcdha4, Ift56, Tnfrsf12a,
Sun5, Adamts16, Gata3, Fhl1, Gadd45b, Cspg4, Hand1, Nup43, Rnpepl1, Ddx39b, Lypd1, Npy2r, Rad54l, Smoc1, Mael, Klk5, N4bp1, Fcgr2b, Cckar, Sfswap, Kprp, Ears2, Rnf183, Spem1, Cd3e,
Psme1, Mical2, Klhl5, Slc25a43, Opn1sw, Esyt3, Opn1mw, Trhr, Adamts13, N4bp2, Smc5, Slc34a2, Tmem215, Nanp, Cdh16, Negr1, Otop3, Ankmy2, Tomm6, Vps16, Tfr2, Gabrb1, Zng1, Pias4, E2f2,
Sesn3, Ucp2, Slc43a1, Mov10, Zbtb7c, Inmt, Hes5, Lypd5, Ccnb1, Slc44a4, Necab2, Ermap, Iapp, Tmem9, Slc22a13, Met, Dhcr7, Hdgf, Cpa3, Cpne2, Fign, Lrrc18, Pcdh18, Clec7a, Arsi,
Epx, Lmbr1l, Chek1, Erlin1, Gp1bb, Magel2, Lgals4, Nr2e1, Ttk, Dicer1, Acot8, Ccdc122, Ngb, Cinp, Cuzd1, Map3k15, Mogat2, C4ORF26, Adcy4, Ssr3, Fgr, Hspa1l, Foxl1, Mtss2, Eefsec,
Aurkb, Marcksl1, Btn2a2, Rspo3, Thbs3, Bnc1, Scn5a, Plagl1, Ror2, Ifi35, Wtip, Dsg1a, Cep63, Emx1, Kcne4, Nyx, Artn, Tox3, Noxa1, Pip5k1b, Ccin, Il1f10, Lenep, Tmem39b, ZNF14,
Fbxo8, Il25, Tada1, Mrgprx2, Trim26, Tram2, Pbld1, Pde6a, Gpc6, Reep3, Fli1, Eif4enif1, Serping1, Glra3, Mfng, Nle1, Tmem82, Lck, Pcdhb14, Hook3, Unc5d, Gucy2f, Ccrl2, Gpr85, Cops8,
Sfxn1, Il17d, Cdh4, Pnmt, Magt1, Nme3, Wnt5a, Mrm2, Rag1, Aldh3b1, Meltf, Ilf2, SLC22A24, Tecta, Prdx6, Nr2f1, Lrrc25, Slc16a14, Camk2d, Kdm4b, Cdkn2c, Mesd, Npas4, Gnat2, ZNF502,
Slc13a5, Spink1, Cdrt4, Get4, Frrs1, C19ORF47, Tmem128, Ecel1, Vrk2, Commd5, Ptger4, Cd163, Bambi, Trmt6, Alx3, Pex5, Tekt3, Zswim1, Esr1, Ets2, Enam, Emp3, Pak3, Slc25a32, Esr2,
Dpm3, Sgk2, Gnaz, Xpnpep2, Spint1, Cmtm7, Ap2m1, Slc18a1, Pigm, Tmc4, Oma1, Pcgf6, C11ORF65, Smpd4, F8, Zbtb34, Aldh18a1, Adcy5, Eif4a3, Sdk1, Fbxo10, Lman2l, Cdk20, Hinfp, Prss21,
Pnlip, Six1, Plxnc1, Prr15l, Ccdc42, Gngt2, Pde6h, Cartpt, Trib3, Egln2, Irf7, Tmem219, Nup160, Mybpc3, Cbx5, Prkg1, Mrpl27, Acvr2a, Zfp354a, Lgals12, Casr, Mcm4, Slc5a2, Foxo1, Crim1,
Deup1, Myh4, Macrod1, Grhl1, Mbtd1, Pglyrp3, Klhl10, Hnf1b, Gja5, Slc45a2, Amigo3, Ccnb2, Grik1, Kcnv2, KIAA2022, Ucn3, Il2rg, Zscan21, Rpl21, Cd38, Adcy6, Rab27a, Dnajc16, Pnck, Rcl1,
Lime1

Down-regulated or lower (300):
ZNF804B, Vps36, Ube2d3, Ube2v2, Tektl1, Slc61a1, Ufsp2, Suox, C2ORF42, Eif1b, Urod, Cacng7, Depdc5, Kdm5d, Eif2b5, Sowahb, Foxn4, Zfp354b, Mxd1, Gga3, Bysl, Adamtsl3, Gbf1, Tymp, Nus1,
Inhbb, Msh6, Bace1, Ube3c, Zbed3, Abcb9, Cntnap1, Pank4, Ankrd34b, Snrnp35, Stxbp3, Smarcd2, Gpbp1l1, Slc20a1, Pptc7, Zdhhc16, Lmf1, ZNF519, Nme5, Cd207, Gtpbp8, Galnt9, Psme3ip1, Snrpd3, Bean1,
Myo3b, Adipor2, Pik3ca, Sprr1a, Sdcbp, Exosc4, Srd5a3, Best1, Ints11, Raf1, Tsga10, Tbc1d10c, Phf7, Stk38l, Jrkl, Trmt112, Brd7, Acp6, Map4k4, Fsip2, G6pdx, Cox7b, Sp2, Fbxo33, Gemin7,
Slc25a37, Slc39a14, Abcb8, Asb13, Slc36a1, CCL3L3, Tmem33, Bcas3, Pak1ip1, Fhod3, Shcbp1, C17ORF89, Slc25a39, Ano10, Msh5, Kcnj11, Prkra, B3gat3, ZNF266, Hexim2, Tcp11l1, Sema7a, Dhx35, Asb5, Med18,
Gimap4, Sgo2a, Pde12, Rabgap1, Plcl1, KIAA1377, Tbcd, Cxcl3, Ndufb5, Lamtor2, Ruvbl2, Aspm, Hecw2, Veph1, Paqr8, C14ORF166, Lsm10, TNFRSF10A, Dipk1b, Inpp5j, Daxx, Kcnj8, Itfg2, Brsk2, Zfp30,
Casp9, Marchf11, Lsg1, C16ORF13, Sytl2, Gatad1, Tmem74, C9ORF131, Tubgcp6, Pdcd6, Fbxl17, Stox1, Kat5, Zcchc3, Tbx3, Utp3, Gpr180, Ppp1r3f, CYHR1, Ogfod2, Nhlh2, Zfyve9, Mrpl34, Scn1a, Carmil1,
Zfp1, Fut4, Ints12, Cerk, Ccdc18, Pde8a, Phb1, Exoc6b, Lpcat1, Avl9, Cpne1, Eogt, Lypla1, Suclg1, Stx6, Bdp1, Ehmt1, Grm6, Tmem126b, Mospd2, Map3k4, Tonsl, Osgin2, Osbpl1a, Fastkd2,
Endou, Iars2, Scn4b, Kif13a, Cdhr3, Dao, Phkg2, Zbtb4, Pfn1, Eif5a2, Nrbp1, Ttll5, Mul1, Ccndbp1, Naaladl1, Adam11, S100a4, Aard, Map3k8, Cdr2l, Asap1, Zbtb40, Nfkbib, Stip1, Dand5,
Gpr179, Acss2, Mbd2, Sec24a, Cdkl1, Prr18, Auh, Ppp1cb, Lin52, Ndufs1, Rpp30, KIAA1751, Marveld3, Ndufa7, Rasa2, Ephb1, Usp8, Kcp, Ccdc138, Ralb, Glrx, Phlpp1, Chaf1b, Gatad2a, Ros1,
Fryl, C1ql4, Tspan11, Slc22a23, St8sia1, Bin3, Dedd2, Pkd1l2, Zfp628, Pex13, Agrn, Ddx1, Mrpl47, Llgl1, Chchd1, Nploc4, Fn3k, Ugcg, Haus2, Sfn, Itgb1bp1, Gnb3, Nat8l, Grem1, Nme2,
C9orf72, Snn, Pdcl3, Septin2, Lrrc8c, Clvs1, Cdc25b, Ndufc1, Plcxd2, Rtn4ip1, Snx19, Fam53c, Serac1, Kifc3, Erc1, Vegfb, Cep164, Ndufaf2, Dhdds, Arhgef15, Bcar1, Upf2, Ccnl1, Psma5, Pnliprp1,
Clec5a, Ccdc97, Ghr, Cdan1, ZNF169, LOC100506944, Tnfsf14, Fnip2, C15ORF27, Gpr158, Coro6, Metrn, Rhoa, Rnf103, Fbxo27, Nfatc2, Cish, Dnmt3a, Ltc4s, Zdhhc9, Larp4, Cog5, Ddit3, Fgf18, Ebpl
